microRNA set: positive regulation of hyaluronan biosynthetic process (GO:1900127)
Species: Mus musculus
Database: miEAA, GO Annotations indirect mature

microRNAs (22):
mmu-miR-466p-5p, mmu-miR-31-5p, mmu-miR-297c-5p, mmu-miR-466l-5p, mmu-miR-706, mmu-miR-297b-5p, mmu-miR-466e-5p, mmu-miR-1198-5p, mmu-miR-124-3p, mmu-miR-466a-5p, mmu-miR-1187, mmu-miR-146b-5p, mmu-miR-466k, mmu-miR-297a-5p, mmu-miR-466d-5p, mmu-miR-539-5p, mmu-miR-511-3p, mmu-miR-344d-3p, mmu-miR-410-3p, mmu-miR-344e-3p, mmu-miR-150-5p, mmu-miR-466i-5p
